Gene list: POU3F2
Species: Homo sapiens
Database: Harmonizome dataset Pathway Commons Protein-Protein Interactions
Description: POU class 3 homeobox 2. This gene encodes a member of the POU-III class of neural transcription factors. The encoded protein is involved in neuronal differentiation and enhances the activation of corticotropin-releasing hormone regulated genes. Overexpression of this protein is associated with an increase in the proliferation of melanoma cells. [provided by RefSeq, Mar 2012] (NCBI Entrez Gene Database, 5454)
Link: http://www.ncbi.nlm.nih.gov/gene/5454
Set type: interacting protein
Association: protein-protein associations from low-throughput or high-throughput protein-protein interaction data
Measurement: association by data aggregation

Genes (10):
- EP300 (EP300 lysine acetyltransferase)
- GTF2B (general transcription factor IIB)
- PAX3 (paired box 3)
- POU3F4 (POU class 3 homeobox 4)
- PQBP1 (polyglutamine binding protein 1)
- PRKACA (protein kinase cAMP-activated catalytic subunit alpha)
- SOX10 (SRY-box transcription factor 10)
- SOX11 (SRY-box transcription factor 11)
- TBP (TATA-box binding protein)
- UBC (ubiquitin C)
